Disease: developmental and epileptic encephalopathy 34
Species: Danio rerio
Database: Alliance of Genome Resources disease annotations
Description: A developmental and epileptic encephalopathy characterized by infantile onset of refractory migrating focal seizures, developmental regression and severe global impairment that has material basis in homozygous or compound heterozygous mutation in the SLC12A5 gene on chromosome 20q12.
Identifier: DOID:0080460
Synonyms: DEE34; early infantile epileptic encephalopathy 34; EIEE34
Parent terms: is a early infantile epileptic encephalopathy; is a autosomal recessive disease; is a developmental and epileptic encephalopathy
Evidence codes: IEA electronic annotation

Associated genes (2):
- slc12a5a (solute carrier family 12 member 5a): implicated via orthology, IEA based on SLC12A5 (Hsa)
- slc12a5b (solute carrier family 12 member 5b): implicated via orthology, IEA based on SLC12A5 (Hsa)
